Organism: Macaca mulatta
Source: Gene Ontology annotations
Aspect: biological process
Evidence codes: IEA electronic annotation

Genes annotated directly (1):
- FOXD1 (forkhead box D1): involved in, IEA

GO term: dichotomous subdivision of terminal units involved in ureteric bud branching
The process in which a ureteric bud bifurcates at its end.
Identifier: GO:0060678
Synonyms: bifid subdivision of terminal units involved in ureteric bud branching
Parent terms: is a dichotomous subdivision of an epithelial terminal unit; part of branching involved in ureteric bud morphogenesis
